Relations of Homo sapiens AFF1 in MSigDB transcription factor motif sets, through Pathway Commons

AFF1 has its expression controlled by ETS2; STAT5B.